# IZ in dorsomedial frontal cortex

Organism: Homo sapiens
Source: Harmonizome dataset Allen Brain Atlas Prenatal Human Brain Tissue Gene Expression Profiles
Set type: tissue
Association: gene-tissue associations by differential expression of gene across tissues
Measurement: gene expression by microarray

High expression (1130):
ANKRD37, COL20A1, TK2, MTNAP1, USE1, MRPL48, VEGFA, CBARP, ZNF740, ENO1, ELOB, NIBAN3, P2RX7, TRMT61A, RPL29, RPS14, RPS18, SCAND2P, TEX35, MTFP1, UTP14A, LOC100132705, EDF1, CTAG1B, FPR3,
PFKFB3, MYLK2, ADM, RIC1, PLAUR, CCT8, FAM25A, RSAD1, RPS11, TREM1, TNIP1, RPL13AP5, RNF214, RPL13AP6, TFE3, LOC285074, RPL36, RPS2P32, CASP12, FAM162A, SCARB1, COA1, AKT1S1, RC3H2, CES3,
AIP, TBC1D2, PROSER2, SSR4, STX1B, BACC1, RPL18AP3, NOL7, SNRPD2, HM13, RPL18, RPL10A, FNIP1, PHB2, CLEC1B, LOC648771, SLC71A3P, SNHG12, ATE1, ZSCAN22, SEMA3F, ATXN2L, RPL29P2, TNFRSF12A, TOMM7,
RPS19, BBLN, SOX10, RPL10L, ERCC1, MYL6B, ELOF1, HERC2P4, RPL38, LOC642943, XYLT1, SPANXN4, RP9, APLN, ZKSCAN3, GAS5, DVL2, RPS5, TNRC6C, SFXN4, EIF4EBP1, CLRN2, FIZ1, PRKCSH, PDK1,
THAP8, LOC100129484, UBR2, NADSYN1, VKORC1, PI4KAP2, RPL13, DCHS1, RPL28, CYP7A1, POU5F1, CHMP4A, EPB41, CMTM1, TAF10, CCDC17, SNRPD2P1, COL8A2, RTKN, RPS15, SRM, ATP8A2, FBXL19-AS1, LOC154761, UBE2Q2P1,
SLC2A1, RPS2, CYTH3, MYO1G, SCNM1, MIR124-1HG, IL22RA2, TEX10, ETV4, TCAF2, XKR5, LINC01599, RPSAP52, PBX2, RACK1, STC2, TBC1D8, JPX, ARC, SSH2, OR8U1, MOB3A, UAP1L1, ZNF692, CIDEC,
TXK, TBX1, RPS21, XKR8, IFNAR1, IL32, RPS29, NEU4, RPL7A, PFN1P2, ZFAT, YBEY, TBC1D3F, RAD23B, EDARADD, ENG, CDRT4, NPLOC4, CLK3, ZNF133, SIRT2, MAP3K14, ICAM2, PABPC1L, UBXN6,
IHO1, TSC2, LOC148430, RPL35A, PFN1, TMCO6, CA9, GID4, FBXO42, GDF15, CEP89, JTB, UXT, PDE6A, MNX1, TRIT1, PFDN5, NOC2L, PELO, SIGLEC7, HLA-F-AS1, NANOS3, YBX1, PRSS48, PANK1,
ZFP82, PTGDR2, AGAP11, CYTOR, NFYA, DDT, LINC01089, MSMP, AXDND1, PLA2G6, NF1, RPP21, JMJD6, DDIT4, CUZD1, GGA1, IRF2, ASAH2, RENBP, HDGFL2, LAMA5, UBA52, SRRM4, SLC25A6, HYAL2,
SLC33A1, KCNK16, EPN2, NLE1, ANGPTL4, ABCC5, AVL9, HPSE, SNHG7, MRPS18A, LINC00313, LOC401242, ADAT2, HLA-L, SERGEF, GLTPD2, ZNF624, TBXAS1, IFRD2, BANP, ZNF593, EOLA1, MXI1, MMP1, SLC11A1,
STARD10, JMJD7-PLA2G4B, EFCAB3, NAG18, VSIR, SFSWAP, SLC16A3, CLEC2D, BGLAP, RPS13, CAPZA3, RGS1, EYA3, CCL5, ACER2, TMEM219, RPL23AP53, CYP4F8, NCR2, LOC100287430, FAM215A, MSRA, OTOA, ITLN2, SH2D3C,
SERPINF2, HILPDA, MYL4, DDX59, LOC731157, SFTA1P, MYG1, KLF6, AKAP17A, LARP1BP1, MMP7, BCAS1, FER1L6-AS2, NCKIPSD, CIART, MFSD2A, PHKG1, RPL23, FDFT1, DHODH, RABGAP1, CATSPERG, NUMBL, MRPL14, NRDE2,
LINC00029, PTPRS, BCKDHA, ROBO4, TLCD3A, RP9P, FNBP4, TTC39C, ZGLP1, RPL21P44, EPB41L4A-AS1, FLJ16124, RPS10, LGALS9C, SMARCB1, STAT5B, AGAP2-AS1, LGR6, EME2, GGTLC1, RICTOR, EIF6, DAXX, DUSP4, TKT,
PTRHD1, RPL21, BRF1, CCDC12, ADCYAP1R1, RBM8A, MELTF, BNIP3, LOC645195, MTND4P12, TCP11L2, MUL1, ASCC2, TNFRSF10D, PCDHGC3, RHBDL2, SPSB4, ZNF174, GDAP1L1, RPL12, DCC, HNRNPUL2, MAP3K13, UBE2O, SH3TC2,
TCF20, LOC100131785, KRTAP10-5, SLC38A5, TMEM109, SRARP, FLJ33534, UPF1, C12orf57, ZC2HC1B, MRPL21, SCN1A, CHMP4C, MRNIP, APOD, AHSA2P, CERS4, MAP3K3, GCNT1, CACNG1, ZSWIM7, UBXN2B, RTN4RL1, CLEC16A, AGAP4,
DSCAM, PPDPF, SPACA3, LSM12, APC2, CACNA2D1, LINC01530, ACRBP, EVC2, FHDC1, LOC727916, CCRL2, SCNN1G, SGF29, ADGRF5, CIDECP1, EIF3K, COA4, HERC3, ANGPTL2, MIF, TMEM11, RNF181, NAIF1, CYP4F11,
GSTM2, CSPG4, IL17B, CNOT3, LAT, AOC1, AKR7A2P1, TTLL3, ZNF480, XAGE3, VTI1A, IGLL1, PILRB, DIPK2B, CLPP, PROK1, WASHC4, COXFA4L2, SPINK8, CHST10, USHBP1, CDH5, ZNF157, CPLX1, CPLX3,
RNF212, IGLL3P, ZBTB7A, ECSIT, LSP1, EXOSC10, DDX11L5, RPL10P1, HSF1, CCDC121, ALG3, GNL3, PFDN1, MYO1D, ACSS2, XKR7, NDUFAF2, PSMB7, CD40, LILRP2, MYL3, ZNF350, RUSF1, CFP, ISG20,
PI4KB, NOL6, ARL11, EGFL7, SLC19A1, MYH13, EZH1, CDH4, UTP15, NDUFB10, ICAM1, RPL32, MIR155HG, RPS28, KIAA1671, RNF138, ARHGEF28, ANKS6, LINC03124, AKAP8, PCNX1, PUS3, NPIPB5, CDK18, SNORD81,
MAP4K2, STX5, KCNJ8, PLEK2, NPIPB8, EFNA3, FTH1, RPF2, ALKBH5, MYCT1, TPI1, OVCA2, ZNF252P-AS1, DCP1A, HIGD1C, FZD4, RBL1, VPS26B, MED15, REXO1, DPH7, ACTN4, RAB20, ATP6V0E2, FAU,
LY6G6D, PTPRJ, ADGRF5P2, PGF, UBR1, MLKL, CRCT1, C2CD4B, S100A12, CAPZB, TBC1D20, RIPK3, FCGR2A, CPA6, EGR1, NFIX, COL4A2, WDR91, ZNF599, ITPRIPL1, UTS2, CRYGS, KIF1A, TAS2R9, NR0B1,
MARCHF8, B3GNT3, KPTN, LOC730183, FAM3D, PRSS12, RABEP2, FTL, TMEM185A, IRF4, DNAJC2, MEA1, TGFB1, C1QL1, TRMT9B, NDST1, SIRAL2, GHDC, CORO2B, TLR7, BOLA2, NAALADL1, TCF15, CNOT12, SELENOO,
SLC35G5, UBN2, GCNA, ZFAND2B, FCAR, ACBD6, GHRH, LRP5, HDAC11, PUSL1, ZNF555, C1orf54, ATP6V0A4, MTX3, ZNF580, TRPT1, BBS9, EPG5, FCGR1BP, RAB25, EGFL8, FIP1L1, TPR, CYP51A1, ZNF587,
ZYX, PCIF1, GPS1, NCK2, KDM2A, COX6B1, BAG1, WDR74, ALDH1A1, NFYC, EIF3G, UPK3A, BACH2, ITGA5, RPL11, EXOC4, CD79A, SNX29P2, LCE2B, MIR100HG, SETMAR, P2RX1, CMTM7, KEAP1, KRT17P5,
DOCK2, SPATC1L, RPL35, HLA-H, UFC1, TAS2R20, ECM1, BRI3, FAM117B, KLRD1, ERGIC3, PTRH2, NXPH3, TGFBRAP1, DTX2P1-UPK3BP1-PMS2P11, RPL26, GYS1, NATD1, GPATCH8, KAT7, ANGPTL6, SLC51A, MIR646HG, FOXN2, TAF8,
ZFP57, ETHE1, SLC9A1, FLJ43681, TMEM222, SNRNP70, FOXK2, COPE, LOC284441, METTL25, NUDT8, BRINP2, TADA2A, RIGI, ZKSCAN8P1, TRIM38, ZNF256, PAQR5, FBXO47, FILIP1L, ATP6V0A2, HTR2B, RPL36AL, NME2P1, ECSCR,
KRT27, GRK4, NME2, ITPKA, FAAP20, CBX8, TRPM4, ERO1A, PAMR1, ZCCHC3, ETV5, DPP4, EHMT2, TIMM13, SMG5, MROH1, CARNMT1, C8orf82, LOC389607, SP1, ESAM, PLAU, CCN2, LCE3D, LOC100129492,
SPACA6, KLRC3, GABRD, RPL30, UTRN, KRT1, SIGLEC5, ZBTB12, UQCRHP2, PHKA2, ARHGAP25, TMT1B, LILRB3, MSRB3, KDM4B, BTF3P11, C14orf93, SLC27A1, MCUR1, CRYBB1, PALS2, RAD52, POLDIP3, PPIB, UIMC1,
ANKRD44, SPMAP1, GPS2, AUP1, PDE10A, FAM76B, WASH3P, MICALL2, ZFAS1, GAMT, GPI, PRMT1, EPB41L2, SLC3A2, NOB1, CD33, SLC25A5P1, IREB2, MED26, MCAM, LOC493754, CERS1, PDZK1IP1, WDR3, UTP4,
LST1, SLC22A1, PF4, LENG1, SMAD9, SNRPA, CEBPD, IL12A, FRMD5, ARID5A, NR4A1, BEND5, UVSSA, SCARB2, ZNF558, ORAI1, QTRT2, EDRF1, GPNMB, TPI1P2, ZNF607, LOC100127886, LAMA4, PALMD, PEAK1,
ECE1, CLEC2B, TIMELESS, SLC29A4P1, TAGLN, SNX22, CLDN25, TDRP, SGPL1, POLR1H, RNF126, EPS15L1, FAM13A, STYXL2, GIMAP5, RPS27, ITGA2B, DPEP1, LDHA, TMEM140, SPRR1A, ACAN, PAM16, WEE2-AS1, MKRN2,
ENPP6, TCEANC2, SNHG15, SNHG1, SLX9, LDOC1, PGK1, C1orf50, ZP2, EPHA5-AS1, UCK2, COX5A, PPP1R13L, ADH1A, COLGALT1, IRF3, RPS17, ANAPC15, LNX2, CBX4, NPIPB15, MGRN1, PMS2P4, LINC01549, DCAF5,
UNC45A, SORBS1, LAMC1, CCDC107, KCNJ15, COL4A1, IRAK1, HID1, CEACAM20, LRRTM2, CD14, RBM44, POLR2G, SYTL3, TMEM256, LYRM4, CLDN5, FBXL12, CLIP2, GNL2, LOC391322, NPHS2, PCDHGC4, AHSP, PPP4R1L,
SNHG5, EP400P1, CD5, S100A9, PGCKA1, VAMP8, ACKR4, PDGFRA, ACOT9, YES1, SNORA70, FGD3, ERBB3, DDX39A, RPL10, OSER1, FGR, HBZ, CLDN1, REEP3, EIF4E2, CS, CHD2, SLC25A1, C20orf96,
RPS10P7, FOLR2, AGFG1, FLACC1, SEC14L1, AGER, LILRB2, IFNL1, UQCC4, FOLR3, SLC26A1, MMP2, BCL9L, SCAMP4, RNASET2, IGFBP7, TMEM39B, NME8, RAD54L2, CASP4, ACD, LINC00999, EFNA1, ZNF778, MORN1,
CATSPER2P1, IDUA, CUBN, RNF168, ZGPAT, OAS2, RAC3, ELF2, IGFBP2, GPR4, MPZL1, FLT1, MCM9, INTS2, SCX, USF2, HSPA12B, TCF25, ANHX, PLA2G7, H4C16, BIN2, TYROBP, RPL23AP7, S100A8,
CAMP, LOC440311, ZNF772, SATB1, UBALD2, KCNE3, PPP1R9B, PRELP, TSPAN8, RPL34, MILR1, YIPF3, ST6GALNAC4, SLC30A2, LOC256374, IL4R, MRPL17, TMC4, SKIL, MATN1-AS1, DGKH, LYG1, SUSD1, SLC2A3, MRPL42P5,
EHD4, RNH1, SART1, HMGA1, ANKS3, LAYN, CANT1, MYOC, MICAL1, VWA1, CAMK1D, TIGD1, ITSN2, ZNF175, HBA1, CIDEA, KXD1, PECAM1, USP20, PARVG, WIPF3, LOC401021, SPACA5, NOX4, PSORS1C1,
TRAK1, CUTA, CEP57L1, TGM1, AKAP8L, SLC43A3, CSMD2, RPSAP9, NCLN, SPSB1, LINC00671, GNG11, TOR2A, ZNF468, TPD52L2, EML4, CASP5, NUAK1, COL9A2, ACSM5, RHPN1, DGCR8, MUC16, LRP5L, IFFO1,
P3H1, DHX57, TNFRSF6B, C18ORF21, HBB, POU3F2, PRR13, POLR2J4, PPP2R3B, SIGLEC11, ADAMTS7, KRTAP5-1, LOC202181, SLC6A12, SEC61A1, RBM42, C8orf58, DUSP1, LIG3, VCF1, LMNA, DUSP7, SNRPB2, HS3ST3A1, SAT1,
DDX49, HLA-F, ZBTB17, SPCS3, PHRF1, PPBPP2, TMEM31, H4C9, NVL, EIF3H, CLDN2, NPIPB4, POLRMT, TFF3, MANF, NCF4, PML, UFD1, OSBPL3, C6orf132, PTBP1, CALML4, DESI1, PXDN, BFAR,
NELFB, DUSP3, DPEP2, MGAT5, INTS1, ZNF433, NUDT1, FHL2, DHX38, SERPINA6, PAPPA2, ARAP1, TMEM132D, SORT1, RNF152, BNIPL, CD34, ARID3A, NCF1, XIST, RPS24, GSDMB, MIF4GD, MRPS16, ADM2,
METTL17, CABIN1, TNFSF15, DLGAP3, ATP2A1, USP7, ATP5MC2, KCNJ6, FAM238C, TSPAN1, ZBED11, B3GNT7, NME4, C8orf74, CABP7, TTLL7, TFRC, THSD7A, ADA, PPM1F, HAPLN4, RABAC1, RAPGEF3, SLC38A3, SIX1,
SIGLEC8, LINC02897, SYTL4, PHLDB1, GOPC, PSMD8, CCND1, LSG1, MSLNL, TREML2, LEMD1, ALG12, GTF3A, KLF3, LOXL2, RUSC1, SRSF4, DRC4, GARIN1A, HLA-A, LINC01590, NOP58, SERTAD1, NR1H2, CNNM3,
H4C6, NOD1, GOLGA8A, EP400, DHX8, PINLYP, C19orf38, IQGAP3, SLC25A5, NSUN3, ALAS2, PCF11, RNF5, CFAP184, CCDC9, KAT8, BTN1A1, IL18, FAM184A, LHFPL3, DLC1, PLA2G4E, CNNM2, WSB1, NUPR1,
LRRC9, RPL37, SPRY1, ALDOA, RUBCN

Low expression (470):
LRRIQ1, SIRT6, SAXO2, SIX3, KIF18B, SPESP1, LRPPRC, SACK1F, TEX29, TRMT1L, BMP2K, ICMT, RHPN2, CTSG, CHAC2, ZNF610, PANK2, CALML6, ATP13A3, RPP38, MDH1B, FAM20B, LOC646976, DCUN1D1, LRRC69,
CT45A6, SLC5A1, ARHGEF38, ZNF781, DNASE1, GAL3ST2, DNAAF11, ERCC6L2, USH1G, GALNTL5, GJA10, CGAS, APOOL, GRK7, TGIF2LX, PIGP, ESPNL, UBL3, LOC401913, NEK1, LRRC2, AWAT2, PDZD8, GML, MAGEA8,
ZNF320, CHORDC1, CHRNA10, OLIG3, TRAPPC10, UGT2A1, ZNF546, KCNJ5-AS1, IFIT3, PPY2P, FLCN, FHL5, AKNAD1, TNP2, TPMT, LTBP2, FRAT1, HKDC1, DDX3X, KRT9, HIGD1A, TAS2R14, FAM13B, NAPB, ETF1,
OR2K2, PNPLA4, SAG, ZNF702P, MLYCD, NEK10, KCNK4, HSD17B1, ZFX, AIDA, ALPK2, NUDT13, TOM1L1, C3orf62, TMEM131, PCARE, MFSD8, DMRT1, RMI1, SPANXA1, CFAP53, BTBD3, TNNT2, MEIOC, NTRK1,
IL13, CAPN12, MYSM1, ERP27, IL4, CYP17A1, MEPE, IDE, POLR3G, BLK, CFAP91, ZNF816, NRG3, NEK4, KRTAP4-5, C4orf36, ZNF441, TMEM170A, FGD2, MIGA1, TWIST2, WBP11P1, TAF13, HSPH1, PRR23A,
HOXC12, LOC646050, DNAJA2, TUBAL3, MORF4L2, DEFB104A, EFHC2, GUF1, CYP2A6, ANAPC13, UFSP1, DTWD2, DMXL1, ZHX1, PTPRQ, LOC440084, PPP1R42, IRX5, TPRXL, RHOT1, GRXCR2, AMN, VN1R5, BARHL2, VPS4B,
CABS1, DOK2, CDC26, PPM1K, TAS2R10, OR2T2, FER1L5, RALGPS2, ESRP1, CXCL5, PLD2, LRRC37A17P, ZNF620, SYNE3, ZNF770, ABCA6, THAP1, KCNJ1, PM20D2, SIT1, HCP5B, BROX, ANKRD42, MED31, USP46-DT,
LOC440180, PSTPIP1, DNAH5, MROH3P, DCDC1, CDC42SE2, STX17, TEDAR, TAS2R31, CCL19, PLAAT5, BPIFB2, LIAT1, LGALS14, CENPS, ENPP4, THAP10, TTC14, SLC38A6, MAP3K8, KLHL42, SLC39A10, TUBE1, AFF1, PABPC5,
AMELY, APOO, RGPD4-DT, RAB11FIP1, OR6N2, CAPZA1, ANGPTL8, DEFB135, LINC00622, FAM76A, DNAAF1, TMEM254, ARMCX1, LOC100128416, KRT35, KRTAP10-7, DNAI4, C5orf22, OR4D9, ATPSCKMT, SFTA3, FSCN2, PGP, LOC100130285, PIGG,
PHLPP2, SPATA45, ANKRD19P, CFAP52, UBE3D, TSPAN19, MYOT, OR5A2, ZNF75D, NXPE3, DDX3Y, NHERF4, ECH1, TMEM190, CDH15, NKX6-3, LINC00472, SELE, MAN1A2, KLK5, USP44, USO1, HCCAT5, CLIC3, ACTL9,
F8, CLXN, HSD17B3, DMGDH, IFT88, DRC3, ASB7, ZNF189, CCDC66, XIAP, TCAIM, KIAA0319L, RASSF4, LRRK1, TTPAL, RBBP9, UTP23, REG1CP, RASGRP1, RIPPLY1, BLZF1, MFSD11, KLHDC1, OPN1SW, LILRA4,
EXOC1, CFAP144P1, LACC1, PRSS33, DUSP22, MSGN1, ANKRD7, ADAMDEC1, NCAM1, MARCHF1, PSMG3-AS1, AK7, ZNF396, TRMT10A, ZNF229, SLC16A4, ZBBX, CXCR2P1, TMEM253, GBA3, FNDC8, PRORSD1P, FCAMR, SPTA1, CIMIP2B,
SGPP1, CLCNKA, CCDC192, LOC100131510, OLFM4, APOC4, CDK5R1, DOCK7, ZBTB11-AS1, ACTRT3, ZNF705A, CCDC87, XKR9, C14orf119, PROKR2, FAM225A, ITM2B, ZNG1A, DENND1B, WWP1, NDST4, TNN, CLTRN, NABP1, MIB1,
RPRD1A, USP16, NAALAD2, DDHD1, EXOC3-AS1, LZTFL1, BMAL1, CT45A1, GABRA4, ITIH2, PEX13, FRA10AC1, MMP21, LOC100129361, CASKIN2, LOC100294033, KLK4, DPYS, IVL, CIPC, LOC388242, BFSP2, GLP2R, TPCN1, IGKV1D-8,
KRCC1, P2RX6P, LOC440895, ROR2, SLC6A13, HTR3B, MYH7B, TDO2, SEC23IP, NEK8, SPEF1, NIPSNAP2, JRKL, SACS, ODF2L, PPM1A, KRTAP15-1, LINC00615, DIO3, MTFR1, PAPPA, HES2, SNAP29, METTL2B, SELENOV,
SNX16, LHX8, CLEC18A, EFHD1, OPRM1, THAP5, DDX43, TRIM49B, IFIT5, PIGW, CRYBG1, TNRC6B, MAJIN, DNASE2B, EAF1, KCNC4, HTR1D, CCZ1, FOLR1, IL11, UMAD1, MMGT1, PMS2P9, PVALB, ELMOD3,
LOC344382, TRPC3, C4orf46, LOC51145, CCZ1B, ZNF544, NR0B2, KLHL9, PIWIL2, MIER1, ZFP69, SS18L1, KIFC2, SLC24A5, ZFYVE21, KRTAP19-4, PRMT9, LOC646903, ALS2, INPP5A, LMTK2, CADPS2, RRM2B, FYTTD1, ANKFN1,
ALG10B, GHRL, GOLGA3, TRIM25, LINC00900, GIGYF1, SEBOX, DICER1-AS1, MISP, KCNT2, GAS2L2, SLC39A12, PGBD2, GPR171, OR5M9, LOC646548, F11, DLEU7, FUT5, ZNF518A, GOLGA1, ANO7, KLLN, ABCA8, MINDY4,
CHRM5, OR52N5, TMPRSS9, TMEM161B, STATH, SNX12, GPRASP3, KCTD21, LRRC31, KRTAP25-1, RUNX1-IT1, KBTBD12, PEX1, CCT5, RAB40B, DLK1, MTERF2, USP34, MED23, EFCAB12
